Organism: Mus musculus
Source: miEAA, GO Annotations indirect mature

microRNAs (1):
- mmu-miR-425-5p

microRNA set: amino acid catabolic process (GO:0009063)
